Organism: Caenorhabditis elegans
Source: WormBase anatomy annotations

Genes expressed here (2):
- pax-1 (Paired box protein 1 homolog): WBPaper00044190
- pnc-1 (nicotinamidase): WBPaper00045161

Structure: vpi1
Pharyngo-intestinal valve
Identifier: WBbt:0004509
Parent terms: is a pharyngeal-intestinal valve cell
